Organism: Homo sapiens
Source: CellMarker 2.0
Tissue: Bronchoalveolar system
Condition: normal

Marker genes (1):
- EPO (erythropoietin): experiment (PMID 11978925)

Cell type: Eosinophil, Bronchoalveolar system
Cell Ontology: CL:0000771
Papers: Cell specific markers for eosinophils and neutrophils in sputum and bronchoalveolar lavage fluid of patients with respiratory conditions and healthy subjects. Thorax 2002 (PMID 11978925)
